GO term: dendritic spine neck
Species: Homo sapiens
Database: Gene Ontology annotations
Description: Part of the dendritic spine that connects the dendritic shaft to the head of the dendritic spine.
Identifier: GO:0044326
Parent terms: is a cellular anatomical structure; part of dendritic spine
Aspect: cellular component
Evidence codes: IEA electronic annotation

Genes annotated directly (1):
- PPP1R9B (protein phosphatase 1 regulatory subunit 9B): located in, IEA
